Gene-disease associations from all sources, text mining included, DisGeNET
Organism: Homo sapiens
Each line gives the genes, then the name.

GJB2, MFN2, CCT5, FLVCR1 -> Abnormality of the spinal cord
ATXN2, RRM2B, RNASEH1 -> Abnormality of the spinocerebellar tracts
SETBP1 -> Abnormality of the stapes
STS, ITGB4, PLEC -> Abnormality of the stomach
ATP5F1D, DYRK1A, ROGDI -> Abnormality of the subarachnoid space
GCH1, ATXN2, C19orf12 -> Abnormality of the substantia nigra
FLI1 -> Abnormality of the superior cerebellar peduncle
FLNA -> Abnormality of the tarsal bones
EDN1, GNAI3, LAMA2, PLCB4 -> Abnormality of the temporomandibular joint
FLI1, SC5D -> Abnormality of the thoracic spine
TBX1, NSMCE3, EPG5, FRAS1, ADRB2 -> Abnormality of the thymus
RB1, TP53, CHEK2 -> Abnormality of the tibial metaphysis
LARGE1, POMT1, GMPPB, POMT2, FKRP -> Abnormality of the tongue muscle
SALL1, DACT1, RNU4ATAC -> Abnormality of the tragus
SHH, LMBR1 -> Abnormality of the trapezium
DKK1 -> Abnormality of the twelfth cranial nerve
ASXL3 -> Abnormality of the tympanic membrane
DMPK, INSR, WFS1, TWIST2 -> Abnormality of the upper urinary tract
HLA-B, HSD17B3, ALMS1, IKZF1 -> Abnormality of the urethra
SERPING1, DNAH11 -> Abnormality of the uvula
GNAQ, PTEN, SLC18A2, SLC25A42 -> Abnormality of the vasculature
CLCN7 -> Abnormality of the vertebral endplates
CDH11, LBR -> Abnormality of the vertebral spinous processes
COCH, DKK1 -> Abnormality of the vestibulocochlear nerve
FUZ, VANGL1 -> Abnormality of the wing of the ilium
ZEB2 -> Abnormality of the xiphoid process
FGFR2 -> Abnormality of the zygomatic bone
CTNS -> Abnormality of thyroid physiology
COL2A1, MMP9, MMP13 -> Abnormality of ulnar metaphysis
USH2A -> Abnormality of upper limb bone
USH2A -> Abnormality of upper limb joint
SSR4 -> Abnormality of upper lip vermillion
TP53 -> Abnormality of urine homeostasis
COL2A1 -> Abnormality of vertebral epiphysis morphology
CYP7A1 -> Abnormality of vitamin A metabolism
CCND1 -> Abnormality of vitamin B12 metabolism
CTNS -> Abnormality of vitamin D metabolism
CYP7A1 -> Abnormality of vitamin E metabolism
SAR1B -> Abnormality of vitamin metabolism
FBN2, MED12 -> Abnormally folded helix
